Set: One-carbon Compound Transport (GO:0019755)
Species: Homo sapiens
Database: Enrichr library GO Biological Process 2026
Set type: genes annotated to a Gene Ontology biological process
Resource: http://www.geneontology.org/

Genes (16):
- HBA1 (hemoglobin subunit alpha 1)
- UPK3A (uroplakin 3A)
- SLC14A2 (solute carrier family 14 member 2)
- HBD (hemoglobin subunit delta)
- AQP5 (aquaporin 5)
- HBB (hemoglobin subunit beta)
- AQP6 (aquaporin 6)
- SLC14A1 (solute carrier family 14 member 1 (Kidd blood group))
- HBE1 (hemoglobin subunit epsilon 1)
- HBZ (hemoglobin subunit zeta)
- AQP8 (aquaporin 8)
- HBG2 (hemoglobin subunit gamma 2)
- RHAG (Rh associated glycoprotein)
- HBG1 (hemoglobin subunit gamma 1)
- AQP11 (aquaporin 11)
- AQP1 (aquaporin 1 (Colton blood group))
